Organism: Homo sapiens
Source: miEAA, GO Annotations indirect mature

microRNAs (48):
hsa-miR-330-5p, hsa-miR-6516-5p, hsa-miR-10a-5p, hsa-miR-4257, hsa-miR-6512-3p, hsa-miR-27a-3p, hsa-miR-4695-5p, hsa-miR-4709-3p, hsa-miR-212-3p, hsa-miR-650, hsa-miR-4649-3p, hsa-miR-6890-3p, hsa-miR-93-5p, hsa-miR-6808-5p, hsa-miR-132-3p, hsa-miR-1827, hsa-miR-194-3p, hsa-miR-2467-3p, hsa-miR-324-5p, hsa-miR-6893-5p, hsa-miR-2276-3p, hsa-miR-6840-3p, hsa-miR-125a-3p, hsa-miR-3612, hsa-miR-6722-5p,
hsa-miR-665, hsa-miR-6877-5p, hsa-miR-1910-3p, hsa-miR-940, hsa-miR-338-3p, hsa-let-7e-5p, hsa-miR-6511a-5p, hsa-miR-873-5p, hsa-miR-6720-5p, hsa-miR-377-5p, hsa-miR-122-3p, hsa-miR-10b-5p, hsa-miR-455-3p, hsa-miR-302f, hsa-miR-1304-3p, hsa-miR-4509, hsa-miR-6086, hsa-miR-6499-3p, hsa-miR-5693, hsa-miR-4530, hsa-miR-197-3p, hsa-miR-6781-5p, hsa-miR-572

microRNA set: phosphoribosylformylglycinamidine synthase activity (GO:0004642)
